Organism: Xenopus laevis
Source: Alliance of Genome Resources disease annotations
Evidence codes: IEA electronic annotation

Associated genes (3):
- bicd2.L (bicaudal D homolog 2 L homeolog): implicated via orthology, IEA based on BICD2 (Hsa)
- bicd2.S (bicaudal D homolog 2 S homeolog): implicated via orthology, IEA based on BICD2 (Hsa)
- bicd2l.L (BICD cargo adaptor 2 like L homeolog): implicated via orthology, IEA based on BICD2 (Hsa)

Disease: spinal muscular atrophy with lower extremity predominant 2A
A spinal muscular atrophy with lower extremity predominance that is characterized by early childhood onset of muscle weakness and atrophy predominantly affecting the proximal and distal muscles of the lower extremity, although some patients may show upper extremity involvement and that has material basis in heterozygous mutation in the BICD2 gene on chromosome 9q22.
Identifier: DOID:0070349
Synonyms: GOWER'S MUSCULAR DYSTROPHY; SMALED2A; spinal muscular atrophy, lower extremity-predominant, 2A, AD; spinal muscular atrophy, lower extremity-predominant, 2A, autosomal dominant; spinal muscular atrophy, lower extremity-predominant, 2A, childhood onset, autosomal dominant; spinal muscular atrophy with lower extremity predominance 2A
Parent terms: is a spinal muscular atrophy with lower extremity predominant
